Clathrin complex
Homo sapiens, Enrichr library Jensen COMPARTMENTS

Set type: proteins located in a subcellular compartment
Resource: http://compartments.jensenlab.org/

Genes (430):
CMTM7, RAB5A, VPS35, MS4A8, RABEP1, ARRB2, MID1IP1, NAPA, HSA-MIR-518A-3P, STON2, TGFB1, SNAP91, ARRB1, APPBP2, ZFYVE9, CUBN, MYO1B, TOM1L1, CTTN, ATP11A, AP2S1, FLOT2, TF, KDR, INTU,
MARCHF8, ERBB3, PIGR, CD2AP, HSA-MIR-525-3P, SH3BP4, GOLIM4, GGA1, EHBP1, CKAP5, MIR1275, HSA-MIR-199B-5P, PDZK1, SH3GL1, ZBTB3, M6PR, WLS, CLCN3, ZFYVE26, PICALM, SAG, HOOK1, CDKN2A, HPGDS, SHOC2,
CSNK2B, SLC29A3, S100B, TRPV5, VPS26A, TSPAN9, GALR1, CACNA1B, HSPA4, MET, HSA-MIR-517C-3P, CTNNB1, PGRMC1, VEGFA, ARF3, NOTCH1, CALM2, SYNRG, AP1M1, GTPBP4, ADRB2, VAV2, SLC6A3, CAVIN1, SCARB1,
NHERF1, ICAM3, HEPH, FCHO1, PCSK9, RFTN1, SNX1, TOLLIP, IGF1R, HSA-MIR-483-3P, FURIN, USP8, STAB2, ST8SIA2, WAS, WNT3A, EGF, HSA-MIR-574-3P, EEA1, ARF6, CLVS2, SH3KBP1, ASAP2, HSA-MIR-483-5P, GIT1,
GPR107, SMURF2, STAM2, RAB8A, GAK, PACSIN3, VAMP4, ALPG, COPZ2, BAIAP2L2, DENND1C, ACKR5, RGS19, HERC3, PRKCZ, CLINT1, GRIN3A, AKT1, MS4A4A, EHD1, SRC, GNE, AFTPH, CAV2, OR3A1,
EPN3, MIR518B, CD59, CLEC4A, RER1, TTYH1, RNF11, ERBB2, DNM3, TPM3, CCR5, PIP5K1B, UBA1, SNORD83A, HSA-MIR-520G-3P, PLA2G4E, APPL1, TMC6, DENND5A, DENND3, FNBP1, SMAP2, FCHO2, CLTA, HIP1R,
CCDC91, CLVS1, SFTA2, CLTCL1, VCL, DNAJC13, DOP1A, NMUR2, LDLRAP1, ARF4, AQP2, PIP4K2A, CD163L1, ZNF69, BDKRB1, RAB11A, APOE, VPS39, GRM1, DNM1, VTI1A, CHRM1, GRB2, GGA2, AP1S1,
ITSN2, AURKA, TLR4, AAK1, F11R, INS, PACSIN2, VPS41, RAB34, NSF, NEDD4, SNX21, KCNK3, MAP2K7, DMKN, PTAFR, TBC1D10B, TNK2, HRAS, CDH5, PIMREG, CLEC7A, MIR7-3HG, AP1G1, SNX5,
GJB5, OCLN, HSA-MIR-511-5P, TNF, SYP, DNM1L, BAD, EFNA2, STX8, MSN, HSA-MIR-519A-3P, PACSIN1, RAMP3, PFN1, DVL1, GOLPH3, NEDD4L, SLCO1A2, AGFG1, RAB4A, GJA1, AP2M1, SNX9, SLA2, MAPK3,
WASL, TACC3, PSD4, SYNJ1, TEPSIN, NPC1L1, CTBP1, BST2, VAMP3, ICAM1, DTNBP1, PLEK, TFRC, CD4, NUMB, SNX32, CD209, RAB22A, TSG101, CLTB, DNMBP, CAV1, SPTLC3, RAC2, MLLT10,
ST6GAL1, SCARB2, LRP1, EPS8, RAB7A, IGF2R, CALM1, FZD5, ANXA7, FLOT1, VAMP7, RNF216, BCL10, EZR, CAVIN3, LRP6, PRNP, DNAJC6, GRK2, CDC42, DENND1A, MIR217, ALK, AP1B1, SLC3A2,
LGALS3, CTSD, RAB35, SERPINA4, AP2A2, TGOLN2, DKK1, CD63, CD81, TRHR, TOM1, ARPC1A, ANXA2, FUT3, RHOA, KCTD19, FIG4, SORT1, DNM2, AP2A1, NECAP1, SLC9A3, GOLGA2, BRD8, SERPINE2,
ARHGAP1, IL36R, ATG5, RCC1, ARC, ERRFI1, CNRIP1, SYT1, PEAR1, RAB5B, ARR3, ERBB4, AMPH, STAMBPL1, MADD, TBC1D5, EPS15, OCRL, UEVLD, CRYZL1, VAMP2, SMPD1, FGF19, VTI1B, ABCB1,
PSD3, ARFGEF1, MAPK10, PI3, TRIP10, YKT6, DAB2, GIPC1, HERC1, EGFR, PEX5L, SH3GL2, EPN1, PAK1, HSA-MIR-522-3P, ASGR1, CDH17, HSA-MIR-433-3P, LAMP1, SGIP1, CAV3, FBXO31, RAB12, GULP1, HSA-MIR-518E-3P,
WDTC1, GSTM1, GOLGB1, PACS1, CBL, LAMP2, WNT5A, NGF, MYLIP, ATG16L1, ITSN1, TOM1L2, LPAR1, SDC1, BACE1, CD44, CLTC, ERVW-1, BDP1, BMERB1, MICALL1, RAP2B, C1orf116, MIR592, AP1M2,
ALB, MTM1, PIP5K1C, EXOC3, VSNL1, RAB10, TFAP2A, XK, VCP, PDCD5, TJP1, CKAP4, ARHGAP26, HSPA8, HOXA5, IFT122, GPNMB, CXADR, HSA-MIR-708-5P, FYN, HSA-MIR-199A-5P, SLC9A6, NECAP2, EPS15L1, HSA-MIR-3120-3P,
SCYL2, EPN2, SLC2A4, BIN1, MIR630, ACAP1, CYTH2, NOS3, ARF1, PRDM10, NTRK1, PCMT1, BATF2, INPP5B, CLASRP, STX6, HGS, AP2B1, LDLR, BSG, GALR2, CDH1, CALM3, HSA-MIR-512-3P, SYK,
STAMBP, SLA, LRP2, MIR5703, CBY2
